Organism: Homo sapiens
Source: Harmonizome dataset CCLE Cell Line Gene Expression Profiles
Set type: cell line
Association: gene-cell line associations by differential expression of gene across cell lines
Measurement: gene expression by microarray

High expression (459):
MAGEB3, LZTFL1, MYCBPAP, LTK, ZNF541, MANEA, TEX14, LARP4, CD38, SIGIRR, AGA, MBTPS1, MAGEB1, LOC100507389, BSN-DT, LINC02860, IL12A, IQSEC3, ITPK1-AS1, MFSD11, ZNF212, SPATS2, APH1A, ETNK1, KRTAP2-4,
LAG3, CNPY2, CCR3, CTSS, PIK3CG, IVD, MCL1, ETFRF1, NACA2, BCDIN3D, BAZ2A, GZMH, LOC100506107, CD4, UBE2G1, SMIM21, AMPD1, L3MBTL2, RNF122, DAPL1, AGK, CHST12, C3AR1, MRPS21, ISG20,
NAA11, IGFLR1, LOC154872, TKTL1, MFNG, IL2RB, APOBEC3C, ERGIC2, CTNS, DDN, ATP13A1, ZMYM3, RPRD2, DBF4, FKBP11, MRPL32, INTS5, PLAC1, INTS13, GRWD1, TXNDC11, NACA4P, KRAS, WDR64, IGHV4-34,
CD160, LOC200772, FOXP2, ZDHHC23, HYCC1, RNF148, ERVW-1, C2CD5, ASB8, PLAAT2, ABHD14A, MTRR, DDX23, LILRB4, CCR9, GABRG3, SACM1L, PPP4R4, TAS2R50, FGFR1OP2, SLITRK1, PTGES3, INS, ANP32E, TAPBPL,
TARS2, GCNA, MAGEB2, SAMD9L, ZBTB24, IL10, NUP42, JSRP1, PPP1R2C, TMC6, CRISP3, NLRP5, IRF4, ITM2C, KLK2, EP300, RBM48, BUD23, KRT12, LOC728743, DTNBP1, ITGA4, KANSL2, TSHR, MS4A12,
WNT11, PRPH2, ATF1, BRINP3, CD320, TMEM242, TRPV3, DNAJC30, TUT7, PRSS50, IL12RB1, ZNF138, GPRC5D, NAGPA, COPZ1, CXCR3, SLC61A1, RERGL, OAS2, MIEF1, CCN4, LOC100130100, CARINH, AGAP2, PSEN2,
ADSL, FMR1NB, SELPLG, FBXO40, GLIPR2, RAB35, RFT1, PGGHG, PFKM, RBM45, CCNT1, ZNF740, HTR2C, ARF3, KIF2A, MYBPC2, UTP3, NDRG2, SPATA22, CDH9, TEX11, CLEC12A, LAIR2, KISS1R, PRKAG3,
DOCK8-AS1, GLT8D1, SPANXA2-OT1, PPHLN1, ZBP1, SVOP, FIGNL1, FLT3LG, SPRYD4, CCDC134, B4GALT3, XPNPEP3, FATE1, PALS2, SNU13, CCDC32, TIMM8A, PAGE1, LPA, ENSA, TMC8, LDLRAP1, JAGN1, COL9A1, SPTY2D1,
ATXN3L, TBX21, CPXCR1, FAM217B, OR2L13, ZC2HC1B, EZHIP, PAGE4, RPAP3, SCP2D1, ADIPOR2, LGALS12, FAM90A1, PRDM1, TFDP3, GCFC2, SNX18, MEI1, MRPS35, MYH15, ZNF394, PUS7L, MTERF1, HOMEZ, LOC284294,
DNAAF1, PRPF3, VPS50, ATG101, TIGD4, CFAP54, ADPGK, DMRT1, MGAT2, KCNJ10, MZB1, ATP23, HELQ, SEL1L, GGA1, KLF2, SAGE1, PRIM1, DNAJC2, CACNA2D1, LINC03122, CCDC91, CCDC39, NEK1, LOC285692,
PABIR1, SLC6A1, DEFB129, ABRA, ATAD3A, PCGEM1, PCDH17, IGKC, CDH18, PDE1B, DDX53, ASPHD2, NACA, MYG1, TPO, TMT1A, GTPBP10, IMP3, HEXA-AS1, CIDEB, CRYBG3, LETMD1, AVL9, SLC38A5, TMEM147,
ZCCHC12, ZNF208, RINT1, SULT2A1, EEF1AKMT3, WNT10B, ACTL8, CYYR1, PCBP1, SOX5, LIN52, TENT5C, SPDYE1, AMIGO3, OMD, FLCN, DESI1, EPYC, SPP2, GPR55, SLC14A2, TMEM192, INTS12, RSBN1L, CEP128,
IGHM, INPP4A, GOLPH3L, ITPRIPL1, LILRB1, CALCR, CMTM8, UBALD2, UBAP2, GPR63, UGT2B17, CTDSP2, FDCSP, PLAAT4, ATG4A, TAC1, LIME1, EHBP1L1, MCTS1, ATP1A2, ACSM5, LIMD1, MGC16275, CTR9, CYP19A1,
MAGEC1, EIF4E3, CYTIP, FLJ13224, GPIHBP1, LINC00309, SHANK2-AS3, GSAP, UTP6, TREX1, PPIB, SLC30A5, SETDB2, ANKDD1A, LY6E, CELF6, IGKV1D-8, ABCD2, CASP8, SLC2A5, TAB1, SLC25A45, AFMID, FSHR, LAP3,
PTPN22, RBM46, ATP1A1-AS1, BORCS5, DDX56, CHPF2, TMEM182, CBX6, TG, LOC100506406, CDK4, STX11, ATOSA, CPT2, CTAG2, NOS3, APOBEC3G, PPWD1, SPCS3, KCNJ14, ZBTB25, TAF1B, DENND2C, TMEM106C, UNC13B,
LHX8, DNAI7, TMEM235, ALG10B, NFX1, MIB2, P4HTM, MC4R, INHBE, H2AC17, HAUS5, KIR2DL4, SRPRB, TNFRSF17, ING3, USP19, CASP1, MALRD1, MBD6, NPIPB15, CASP3, SLC38A10, ERICH4, TRAM1L1, FAM53A,
IL27RA, TDO2, GAS2, CASP10, FXN, XRN1, FGGY, ARIH2OS, TSPAN32, ADM5, MBL1P, CUL1, CSMD1, DCC, SCAF11, ZNF626, ANKMY1, SPCS1, CASP12, HELB, RAB36, MPHOSPH10, OTUD5, PEX1, MRPS18C,
CBLL2, FGR, GNG3, LOC100127974, POLR3E, LOC727924, C3orf52, ADAM22, TREML2, ERAP1, PSMA2, KHDC1L, RCHY1, OS9, PPP4R3C, TMEM41A, SP100, CBX4, CA11, P2RY6, UFL1, MAGEA8, SPACA3, GPR22, NMRK1,
LSP1, STAT2, ITGB7, FER, SSX5, AASDHPPT, POU5F1P4, TUFM, PMPCB

Low expression (138):
HOXD12 FAN1 PACSIN2 MYRF ABHD8 ARHGAP17 FBXL5 GPX4 PRMT2 SBF1 BRD3OS NCKAP5L ZMYM1 CDCA7 KLF6 BRD3 TMEM181 LOC100129034 CDC42BPA ZCCHC2 ARL8A CLDN10 ASMT APP PLAC9
LCMT2 ATP6V1E1 TMPRSS5 DNAJC5 TMEM51 FADS1 IQCF5 MTSS2 TMEM65 UBE2U DEK URB1-DT MSC FGF23 KLHL10 LOC375196 PCP4 CEP170B DENND10P1 TCF12 MIER2 SLC25A1 BMAL1 ABHD17C DNASE1L1
MAPDA MFHAS1 TCF7L2 CYB5R3 LOC285740 MAP3K20 SRARP NUB1 GABRA6 SDC4 ACTR1A KRT222 RPS6KC1 SH3PXD2B CCSER2 ROBO3 AAMDC MDFI SLC39A5 KDM5B ATP13A2 PVALB BPIFB1 VIT ZMAT3
LOC100128288 ZKSCAN4 LRP6 KIF13A MMD NME4 LCOR MAP4K4 CLTCL1 RRAS2 LRRFIP1 SORCS3 CORO1B SGPL1 LOC284578 FSCN1 KIF5B DENND5A GDI1 OSBPL1A NRSN1 GALNT11 TXNRD3 CDK2AP1 LHFPL2
LECT2 CRABP1 ZNF362 ATP8A2 CRY1 UBE2L3 CUEDC1 BPHL NQO2 DHDH LOC100505592 LINC00588 TMEM17 C21orf58 TRIM3 FBXO44 IMPG1 INPP5A FAM131A ZNF629 PRKAG2 NPDC1 TUBB3 TMEM42 P4HA2
REL NOTCH4 LOC100507537 RHOBTB1 PHC2 ETS2 MYL12B SAMD8 IFT140 TRIO DNASE2B STK25 ZNF785

Gene set: A4FUK
